Organism: Homo sapiens
Source: Enrichr library Rummagene signatures
Set type: gene sets mined from supplementary tables of open-access papers
Resource: https://rummagene.com/

Labelled up (266):
ACAD8 ACCS ADAP2 ADGRV1 ADSL AHCYL2 AKAP6 AKAP8L ANKRD52 ANO2 ANP32B AP2A2 APEH APLP2 ATF7 ATN1 ATP1B2 AZGP1 B4GALNT3 BAZ2B BCAT1 BCKDK BMAL2 BPTF BRK1
BRPF3 CADM4 CBL CCDC146 CCDC15 CCDC180 CCDC32 CDK17 CFAP20DC CFI CHID1 CHST9 CIRBP CKLF CLASRP CLDN12 CLDND2 CLN5 CLN6 COG5 COQ8B CORO1C CRELD1 CSGALNACT2 CTBS
CTNNBIP1 CTSC CUL2 DAND5 DBX2 DCUN1D4 DENR DHPS DHRS1 DIP2C DNM2 DPM2 DPP6 DUS4L DUSP2 EAF2 ECD EEF1AKMT2 EEF1AKMT3 EGFR EIF3K ELAVL2 ELK1 ELMO1 EMC3
EPN2 ERGIC1 EXOC3 EXT2 EZH1 FAM89B FARSA FBXO7 FKBP1A FKBP1C FRMD4A FTH1 FXN GABRE GKAP1 GNG4 GNPTG GOLM2 GPC5 GPX7 GTF2F1 GTF3C2 HACL1 HARS2 HAUS3
HBS1L HDAC8 HEXIM1 HMGA2 HMGB2 HSPE1 ICA1L IFRD1 IFT81 IGSF5 ITCH KAZN KCNQ1 KIF17 KIF1B KLHL23 KMT2C LARP4 LCAT LHFPL6 LMO1 MAGI1 MAML2 MANBAL MAP3K2
MED13L MED8 METTL23 MGAT5 MOAP1 MRPL18 MRPS10 MRPS28 MSANTD3-TMEFF1 MYCBP2 MYO6 NAA11 NAXE NDUFV3 NFATC3 NFYA NPL NSUN4 NUPR2 OGG1 PAK4 PBXIP1 PCDH15 PCMT1 PDCD6IP
PDCD7 PDZRN4 PIGX PIK3C2A PIRT PLCD3 PLEKHO2 PLGRKT POLA2 POLR3C PPP1R9A PPRC1 PRKAA1 PSPH R3HDM2 RAB23 RAB31 RAB4B RAF1 RASSF4 RASSF7 RFPL1 RFPL2 RFPL3 RFPL4A
RFPL4AL1 RIPPLY2 RNF8 RPS19 SASH1 SCGB1C1 SCGB1C2 SDHAF2 SDK1 SEC31A SELENOH SF3A2 SGCB SIDT2 SLC25A13 SLC6A8 SLCO1B1 SLCO1B3 SLCO1B7 SMG5 SMIM26 SP100 SPTAN1 SRD5A3 SRGAP2
SRGAP3 SRP14 SRP72 SRP9 ST8SIA1 STAU1 STK38 STYXL1 SUCLG2 TAOK1 TBC1D5 TBCEL TCEANC TCF7L1 TCN2 TFDP2 TIGAR TIMM23 TIMM23B TIPE2 TJAP1 TMEFF1 TMEM107 TMEM116 TMEM219
TMX2 TNFSF12 TNFSF12-TNFSF13 TNFSF13 TOM1L2 TOMM40 TPD52 TPM3 TPT1 TPT1P8 TRADD TRIM2 TRIM52 TRIM66 TRMT6 TTLL11 TTYH3 TUBA1A TXNDC9 TXNL4A TYSND1 TYW2 UBE2D2 UBE2Q2 UQCR11
USP12 UTRN VAMP1 VAX2 VHL VMAC VPS45 VWA8 XPO7 XRCC1 ZDHHC22 ZFP36 ZMIZ1 ZNF606 ZNRD2 ZYX

Set: PMC4445815-13073 2015 167 MOESM4 ESM.xlsx-SOAPfuse - Gliomas-Up Gene
Study: PMC4445815
